Organism: Schizosaccharomyces pombe
Source: PomBase single-locus phenotype annotations

Genes whose perturbation gives this phenotype (1):
- rgf1 (RhoGEF family guanine nucleotide exchange factor Rgf1): rgf1-F444P,T445P (amino_acid_mutation, Not assayed or wild type, microscopy) PMID:24478458

Phenotype: decreased protein localization to cell tip, with protein mislocalized to nucleus and spindle pole body
A cell phenotype observed in the vegetative growth phase of the life cycle in which the localization of a protein to the cell tip is decreased, and an increased amount of the protein is instead detected in the nucleus and at the spindle pole body.
Identifier: FYPO:0005643
Synonyms: decreased protein localisation to cell tip, with protein mislocalized to nucleus and spindle pole body; decreased protein localization to cell end, with protein mislocalized to nucleus and spindle pole body; decreased protein localization to cell tip, with protein mislocalized to nucleus and SPB; decreased protein localization to cell tip, with protein mislocalized to nucleus and spindle pole body, during vegetative growth; reduced protein localization to cell tip, with protein mislocalized to nucleus and spindle pole body
Parent terms: is a decreased protein localization to cell tip during vegetative growth
